Organism: Homo sapiens
Source: miEAA, miRPathDB GO Biological process mature

microRNAs (1):
- hsa-miR-155-5p

microRNA set: protein localization to Golgi membrane
